neurotransmitter receptor transport, postsynaptic endosome to lysosome
Xenopus tropicalis, Gene Ontology annotations

The directed movement of neurotransmitter receptor from the postsynaptic endosome in tranpsort vesicles to the lysosome for degradation.

Identifier: GO:0098943
Parent terms: is a intracellular protein transport; is a endosome to lysosome transport; is a protein localization to lysosome; is a establishment of protein localization to vacuole; is a neurotransmitter receptor transport
Aspect: biological process
Evidence codes: IBA biological aspect of ancestor

Genes annotated directly (1):
- ap3d1 (adaptor related protein complex 3 subunit delta 1): involved in, IBA
